spindle assembly involved in female meiosis I
Gallus gallus, Gene Ontology annotations

The aggregation, arrangement and bonding together of a set of components to form the spindle during meiosis I of a meiotic cell cycle in females. An example of this is found in Drosophila melanogaster.

Identifier: GO:0007057
Parent terms: is a spindle assembly involved in female meiosis; part of female meiosis I
Aspect: biological process
Evidence codes: IEA electronic annotation

Genes annotated directly (1):
- NDC80 (NDC80, kinetochore complex component): involved in, IEA
